Disease: arrhythmogenic right ventricular dysplasia 12
Species: Homo sapiens
Database: GenCC gene-disease validity submissions
Identifier: MONDO:0012684

Genes (1):
- JUP (junction plakoglobin): strong (autosomal dominant, Labcorp Genetics (formerly Invitae)) PMID:10902626; strong (autosomal dominant, PanelApp Australia) PMID:2945574 PMID:9610536
